TG(18:1(11Z)/22:5(7Z,10Z,13Z,16Z,19Z)/22:5(7Z,10Z,13Z,16Z,19Z))
Homo sapiens, Harmonizome dataset HMDB Metabolites of Enzymes

Link: http://www.hmdb.ca/metabolites/HMDB49657
Set type: metabolite
Association: protein-metabolite associations by manual literature curation
Measurement: association by literature curation

Genes (34):
APOA1, APOA4, APOA5, APOB, APOC3, APOE, CD36, CEL, CES1, CETP, CPT1A, CPT1B, CPT2, DGAT1, DGAT2, LIPA, LIPC, LIPE, LIPF, LIPG, LPL, MGLL, MOGAT1, MOGAT2, MOGAT3,
MTTP, P4HB, PLB1, PNLIP, PNLIPRP1, PNLIPRP2, PNPLA3, PNPLA4, SLC27A1
